# outer ear morphogenesis

Organism: Homo sapiens
Source: Gene Ontology annotations
Aspect: biological process
Evidence codes: IDA direct assay; IEA electronic annotation; ISS sequence or structural similarity; TAS traceable author statement

The process in which the anatomical structures of the outer ear are generated and organized. The outer ear is the part of the ear external to the tympanum (eardrum). It consists of a tube (the external auditory meatus) that directs sound waves on to the tympanum, and may also include the external pinna, which extends beyond the skull.

Genes annotated directly (4):
- HOXA1 (homeobox A1): involved in, IDA PMID:16155570
- TWIST1 (twist family bHLH transcription factor 1): involved in, TAS PMID:11001584
- TBX1 (T-box transcription factor 1): involved in, ISS
- ZIC3 (Zic family zinc finger 3): involved in, IEA

Identifier: GO:0042473
Parent terms: is a embryonic morphogenesis; part of ear morphogenesis
